Negative regulators of fgfr signaling pathway (FGFR-N)
Drosophila melanogaster, FlyBase signaling pathways

Identifier: FBgg0000969
Parent terms: subgroup of Fgfr signaling pathway (FGFR)

Members (7):
sty trol mir-276a vap Mmp2 Ptp4E Ptp10D
